microRNA set: leptomycin B binding (GO:1901707)
Species: Mus musculus
Database: miEAA, GO Annotations indirect mature

microRNAs (1):
mmu-miR-206-3p
